# SHOULDER IMPINGEMENT OR ROTATOR CUFF TEAR

Organism: Homo sapiens
Source: Enrichr library GWAS Catalog 2025
Set type: genes mapped to variants associated with a trait
Resource: https://www.ebi.ac.uk/gwas

Genes (10):
ACOT9, SERTM2, ALG13, UBE2D3, SAT1, SLC39A8, FRMPD4, STK24, ASTN2, ZNF804A
